Organism: Gallus gallus
Source: miEAA, miRBase Seed family mature

microRNAs (1):
gga-miR-3525

microRNA set: AGCCAUU
